Gene group: Adhesion G protein-coupled receptors, subfamily F (ADGRF)
Species: Homo sapiens
Database: HGNC gene groups
Identifier: HGNC group 916
Parent terms: subgroup of Adhesion G protein-coupled receptors (ADGR)

Members (5):
- ADGRF1 (adhesion G protein-coupled receptor F1)
- ADGRF2P (adhesion G protein-coupled receptor F2, pseudogene)
- ADGRF3 (adhesion G protein-coupled receptor F3)
- ADGRF4 (adhesion G protein-coupled receptor F4)
- ADGRF5 (adhesion G protein-coupled receptor F5)
